Organism: Homo sapiens
Source: Enrichr library Rare Diseases AutoRIF ARCHS4 Predictions
Set type: genes associated with a disease
Resource: https://amp.pharm.mssm.edu/geneshot/

Genes (200):
NCAPH, HNRNPA1, CCNF, UBA2, ETF1, BAZ1B, ANAPC1, TIMELESS, EIF3B, LMNB1, HYOU1, SUPT16H, TPX2, NEMP1, NSD1, EXO1, PIP5K1A, RACGAP1, MYBBP1A, PDCD11, HNRNPA3, TUBB, GCN1, FANCI, HNRNPAB,
SNRNP200, NOP9, TRAP1, ARHGAP11A, STIP1, IPO7, NUP153, TOPBP1, RBM12, ATAD2, SFPQ, IPO5, HCFC1, PPRC1, EEF2, RANBP2, PRMT1, RRM1, AHCY, EIF3A, CANX, UBR5, KIFC1, NCAPD3, SMARCD1,
TOMM20, SLC7A1, DDX11, SMARCC1, SMC4, CHAF1A, TMPO, PRRC2A, ACLY, DHX15, PTBP1, HUWE1, PRKDC, BLTP2, SRSF1, TRRAP, ICE1, TPR, NSD2, CAD, PANK3, MTHFD1, CAPRIN1, HNRNPF, SRSF2,
PARP1, VARS1, MDN1, MKI67, POM121, ESPL1, CDC25A, HNRNPA2B1, CCT7, E2F1, PPM1G, LRPPRC, UBAP2L, NDC1, HSPD1, TRIM28, SSRP1, GANAB, URB1, DHX37, NCAPG, MCM7, RCC2, TOP2A, PRPF8,
HASPIN, BUB1B, KHSRP, HSPA9, NSUN2, HNRNPU, GTF3C1, ASPM, KIF20A, INCENP, DIDO1, TCF3, NCAPD2, LMNB2, PRC1, DHX9, RFWD3, NUP188, ACIN1, DDB1, MDC1, WDR5, NUP205, SMC1A, NOLC1,
G3BP1, KIF2C, PTPN11, HEATR1, UBR4, POLE, TASOR2, NCAPG2, CHD4, MCM4, HDGF, XPOT, POLA1, FUBP1, HNRNPC, HNRNPL, MCM5, CCT6A, MTOR, MYBL2, MCM2, CLTC, CCT3, LRRC59, GTF2I,
CCT5, LARP1, KDM1A, SERBP1, ALDH18A1, UBFD1, SMPD4, TICRR, XRCC5, PFAS, CNOT1, XPO1, RCC1, CDK2, RRP1B, NONO, CBX2, NOP14, FUBP3, MCM3, CSE1L, EIF4G1, TCF20, DDX21, FOXM1,
EIF3C, PRPF19, SPAG5, CDC6, SYNCRIP, SRRT, FUS, POLR1A, ILF3, KIF11, TSR1, HNRNPK, SF3B3, DDX42, SREBF2, PAICS, XPO5, KPNB1, EIF4B, RAD23B, ASCC3, CCNA2, CKAP5, CCAR2, HNRNPUL1

Set: Pleuropulmonary blastoma
